Organism: Saccharomyces cerevisiae S288C
Source: Gene Ontology annotations
Aspect: biological process
Evidence codes: IDA direct assay; IGI genetic interaction; IMP mutant phenotype

Genes annotated directly (3):
- CYC2 (oxidoreductase): involved in, IGI with CYT1 PMID:14514677; IGI with CYT1 PMID:16207709
- CYC3 (holocytochrome c synthase CYC3): involved in, IDA PMID:3034577
- CYT2 (cytochrome c1 heme lyase CYT2): involved in, IMP PMID:1499554

GO term: cytochrome c-heme linkage
The linkage of cytochromes and other heme proteins to heme.
Identifier: GO:0018063
Synonyms: cytochrome c-haem linkage
Parent terms: is a protein-heme linkage; is a cytochrome complex assembly
